Organism: Rattus norvegicus
Source: Gene Ontology annotations
Aspect: biological process
Evidence codes: IEA electronic annotation; ISO sequence orthology

Genes annotated directly (1):
- Nphp3 (nephrocystin 3): involved in, IEA; ISO

GO term: determination of intestine left/right asymmetry
Determination of the asymmetric location of the intestine loops with respect to the left and right halves of the organism.
Identifier: GO:0071908
Parent terms: is a determination of digestive tract left/right asymmetry
